GO term: kynureninase activity
Species: Saccharomyces cerevisiae S288C
Database: Gene Ontology annotations
Description: Catalysis of the reaction: L-kynurenine + H2O = anthranilate + L-alanine + H+. Also acts on 3'-hydroxykynurenine and some other (3-arylcarbonyl)- alanines.
Identifier: GO:0030429
Parent terms: is a hydrolase activity, acting on carbon-carbon bonds, in ketonic substances
Aspect: molecular function
Evidence codes: IBA biological aspect of ancestor; IEA electronic annotation; IMP mutant phenotype; RCA reviewed computational analysis

Genes annotated directly (1):
- BNA5 (kynureninase): enables, IMP PMID:12062417; IEA; IBA; RCA (part of NAD+ biosynthetic process; occurs in cytosol; has input water; has input 3-hydroxy-L-kynurenine zwitterion; has output hydron); 1 more
